Organism: Mus musculus
Source: RegNetwork

Targets (432):
Son, Dnaja2, Selenbp2, Garem1, Ppm1a, Pprc1, Usp25, Acvr2a, Gpr63, Irak2, Ski, Mnt, Fbxw7, Pou2f2, Kcna1, Zbtb34, Adgrl2, Tigd4, Pabir1, Ankrd13b, Cbx5, Wnt3a, Emc6, Tmcc1, Cnot6l,
Etfrf1, Cdkn1b, Elac1, Dmc1, Grem2, Atxn2, Tceanc2, Rspo3, Cyp26b1, BC037034, Sec24a, Usp12, Rad51d, Xpo7, Zfp367, Nectin3, Acd, Ttll6, Itsn1, Sall3, C1ql3, Zfp629, Cldn12, Wdr82, Actr2,
Arhgap33os, Jade2, Il7r, Rfx3, Fchsd2, Ndor1, Rnf5, Ccnd1, Bcl11b, Tmem74b, Dclk1, Bag5, Ptk7, Wnt7a, Myb, Gnal, Cdk17, Polr3f, Patl1, Lurap1l, Epb41l4b, Tmem145, Ap3d1, Rnf41, Cep350,
Ptprs, Pip4p1, Hectd4, E330018D03Rik, Rasgef1b, Myo18a, Ppp2r1a, Sec61a2, Fxyd4, Cpa4, Bptf, Fggy, Ccnyl1, Prdm4, Rhobtb2, Rgp1, Slc25a37, Arhgap20, Jarid2, Epha7, Gpd2, Sobp, Omg, Aldh8a1, Tlk1,
Pheta2, Ppp1r2, Kif21a, Nfkb1, Sgk1, Atl3, Hnrnpa1, Tspyl2, Emx1, Ptpn3, Cplx2, Tll1, Ocrl, Setd3, Odz2, Zfhx4, Ndufb11, Ccne1, Ccnd3, Gorasp2, Olfm3, Zfp217, Tmem225, Rsbn1, Taf15,
Cdc37l1, Pde10a, Uhmk1, Mfn2, Pcbp4, Nf1, Adgrl1, Arl2, Nisch, Fam133b, Sik1, Esrra, Vezf1, Lrch4, Pi4k2b, Sox5, Cystm1, Pcdha12, Pth, Cpeb3, Pcdha4, Stxbp5, Dmpk, Sptbn2, Hmga2,
Atp1b4, Pip4p2, Kcnq5, Anks1, Pcdha11, Tmem98, Cab39, Plxna2, Zer1, Prkar2a, Stmn1, Crk, Nup58, Igf1r, Tex14, Fshr, Nr1i3, Islr, Smg7, Tuba4a, Ubr3, Sucla2, Nfe2l1, Pikfyve, Mknk1,
Uspl1, Snx16, Mlf2, Tmem229b, Onecut2, Mov10, Cbx4, Slc22a17, Pcdha9, Cpeb2, Sp140, Eif4g1, Raver2, Slc13a3, Rcl1, Pcdha10, Fubp1, Zfp697, Dtna, Scn8a, Rictor, Dyrk1b, Ghr, Cdk5r1, Slc4a4,
Fry, Acsl4, Erlin2, Fnbp1l, Syde2, Htr4, Bmx, Hspg2, Rai1, En1, Rbm6, Nufip2, Inhbb, Naa15, Pnpla6, Iffo2, Raf1, Fbxo33, Capn6, Elapor1, Ubap2l, Cdk8, Cebpzos, Me1, Vegfa,
Kat6a, Hs3st3b1, Rgs16, Bcl2, Ap2a1, Nos1, Lyzl4, Ccl7, Pskh1, Pdap1, Prmt5, Casp3, 4932415M13Rik, Kif1c, Zfp362, Zfp106, Acvr2b, Pcsk1n, Mob4, Fosl1, Esr2, Safb2, Otx1, Tmem14a, Chd9,
Cc2d1b, Zfp423, Eif4e, Xrn2, Bmpr1a, Tnrc6b, E2f3, Rnf138, Mepce, Runx1t1, Kdsr, Lonrf3, Prelid3b, Tsc22d2, Pex13, Kalrn, Ubn2, Xiap, Vps37c, Ahcyl2, Serpine2, Kcnj2, Stox2, Lcor, 1700025G04Rik,
Kank1, Pisd, Thra, Tmem150a, Apln, Ndst1, Mob3b, Btrc, Dcp1a, Cd2ap, Ak4, Pld3, Map2k4, Fosl2, Eif2b5, Ip6k1, Hs6st2, Macf1, Wasl, B3galt1, Inha, Usp2, Sall1, Wdr38, Ttll13,
Pafah1b1, Kcnip1, Clasrp, Syt3, Crtac1, Socs6, Cdca4, Ccnd2, Trabd2b, Map2k1, Capns1, Eif4a2, Ube2z, Ash1l, Mgat4a, Flot2, Dctn1, Tle4, Ldoc1, Glt28d2, Speg, Rnf144b, Psmd13, Ubp1, Csf3,
Phip, Slc2a3, Dixdc1, Kpna3, Kat14, Ppt2, Cyb5rl, Rnf10, Smurf1, Pam, Fgfr1, Kif17, Slc6a11, Uimc1, Hspa4l, Zfp622, Wdtc1, Cacul1, Snrk, Fndc8, Noazfp, Rapgef2, Ythdc1, Pdzk1, Smarca1,
Rtel1, Ddx3x, Ihh, Pcdhac2, Crkl, Etv1, Arvcf, Sdhc, Wap, Apbb1, Shroom1, Lrrc58, Trf, Nav1, Kif5c, Slc20a2, Togaram1, Pcdhac1, Rubcnl, Gata4, Kif16b, Marchf4, Aars1, Inpp1, Pappa,
AI837181, Chpf2, Ar, Cdh4, Mllt3, Foxp2, Dph3, Btnl2, Dab1, Akt3, Gpn1, Vwa8, Zmym2, Slc24a3, Helz, Zbtb39, Bicd1, Marchf5, Gls2, Ube4b, Ly6e, Chpf, Desi2, Lamc2, Itpr1,
Rab9b, Crebrf, G2e3, Plpp1, Ubfd1, Fgf7, Med26, Reck, Smad7, N4bp1, Ppfia3, Faap100, Lhcgr, Hpn, Zfhx3, Sesn3, Mtfr1l, P4htm, Cyp19a1, Qki, Svil, Ctdspl, Inhba, P3h1, Treml1,
AI316807, Hdgf, Eya1, Mast4, Slc12a2, Il25, Cdc14a

Regulator: mmu-miR-503-5p
